# decreased spleen iron level

Organism: Mus musculus
Source: Mouse Genome Informatics, Mammalian Phenotype annotations of single-gene genotypes

reduction in the amount of iron present in the spleen tissue

Genes whose perturbation gives this phenotype (17):
- Ank1 (ankyrin 1, erythroid): Ank1<ity16>/Ank1<ity16> PMID:23390527
- Epb41 (erythrocyte membrane protein band 4.1): Epb41<tm1Cnby>/Epb41<tm1Cnby> PMID:9927493
- Exoc6 (exocyst complex component 6): Exoc6<hbd>/Exoc6<hbd> PMID:3960859
- Hamp (hepcidin antimicrobial peptide): Hamp<tm1Svl>/Hamp<tm1Svl> PMID:16574947
- Hfe (homeostatic iron regulator): Hfe<tm2Nca>/Hfe<tm2Nca> PMID:10381492; Hfe<tm1.1Wsr>/Hfe<tm1.1Wsr> PMID:18249176
- Hjv (hemojuvelin BMP co-receptor): Hjv<tm1Nca>/Hjv<tm1Nca> PMID:16075059; Hjv<tm1Arbr>/Hjv<tm1Arbr> PMID:16075058; Hjv<tm1Nca>/Hjv<tm1Nca> PMID:20200349
- Il10 (interleukin 10): Il10<tm1Cgn>/Il10<tm1Cgn> PMID:8402911
- Ireb2 (iron responsive element binding protein 2): Ireb2<tm1Mwh>/Ireb2<tm1Mwh> PMID:15956281; Ireb2<tm1.2Mwh>/Ireb2<tm1.2Mwh> PMID:16283625; Ireb2<tm1Roua>/Ireb2<tm1Roua> PMID:21907140
- Kcne2 (potassium voltage-gated channel, Isk-related subfamily, gene 2): Kcne2<tm1a(EUCOMM)Wtsi>/Kcne2<tm1a(EUCOMM)Wtsi> PMID:25127743
- Ltf (lactotransferrin): Ltf<tm1Omc>/Ltf<tm1Omc> PMID:12482971
- Slc40a1 (solute carrier family 40 (iron-regulated transporter), member 1): Slc40a1<Pcm>/Slc40a1<Pcm> PMID:15342464; Slc40a1<Pcm>/Slc40a1<+> PMID:15342464; Slc40a1<tm1.1Mmfe>/Slc40a1<tm1.1Mmfe> PMID:25100063; 1 more
- Spta1 (spectrin alpha, erythrocytic 1): Spta1<sph-3J>/Spta1<sph-3J> PMID:20056793
- Tet1 (tet methylcytosine dioxygenase 1): Tet1<tm1.1Gxu>/Tet1<tm1.1Gxu> PMID:33895792
- Tfr2 (transferrin receptor 2): Tfr2<tm1Slu>/Tfr2<tm1Slu> PMID:12134060; Tfr2<tm1.1Nsub>/Tfr2<tm1.1Nsub> PMID:15951546
- Tfrc (transferrin receptor): Tfrc<tm1Nca>/Tfrc<+> PMID:10192390
- Tmprss6 (transmembrane serine protease 6): Tmprss6<msk>/Tmprss6<msk> PMID:18451267; Tmprss6<tm1Dgen>/Tmprss6<tm1Dgen> PMID:20200349; Tmprss6<tm1Dgen>/Tmprss6<+> PMID:20200349
- Trib1 (tribbles pseudokinase 1): Trib1<tm1Aki>/Trib1<tm1Aki> PMID:23515163

Identifier: MP:0008808
Synonyms: decreased spleen iron load; decreased splenic iron level
Parent terms: is a abnormal spleen iron level; is a decreased iron level
